Organism: Mus musculus
Source: MSigDB 2026.2.Mm, Mammalian Phenotype Ontology

Members (7):
- Cdh23 (cadherin related 23 (otocadherin))
- Cfap418 (cilia and flagella associated protein 418)
- Fam161a (family with sequence similarity 161, member A)
- Lrit3 (leucine-rich repeat, immunoglobulin-like and transmembrane domains 3)
- Rbp4 (retinol binding protein 4, plasma)
- Rho (rhodopsin)
- Rpe65 (retinal pigment epithelium 65)

Gene list: MP_ABNORMAL_ERG_IMPLICIT_TIME
anomaly in the time from the onset of light stimulus to the peak of a waveform feature
Exact source: MP:0012033
